# NCI-H1355

Organism: Homo sapiens
Source: Enrichr library DepMap CRISPR GeneDependency CellLines 2023
Set type: genes whose CRISPR knockout reduces the fitness of a cancer cell line
Resource: https://depmap.org/

Genes (414):
SHC3, EIF1AY, PDS5A, TGIF1, KCNA10, HIKESHI, PRCC, ARHGAP11A, VPS50, CUEDC1, SCNM1, MESD, KDM4C, TMEM11, WAC, HNRNPA2B1, KLHL27, MTRF1L, MYG1, SMIM3, PRKACA, SNTA1, EGR2, KLF16, DET1,
NSFL1C, UBE2S, RPL23A, ACSL3, DICER1, RAB10, CEP85, EGLN1, NPEPPS, SUCLA2, SCAF1, CPAP, ATP5MC2, ZBED11, KIAA1143, NFE2L2, TMEM41B, GOLT1B, MRPL14, RCOR1, HNF1B, MAST2, SEPSECS, NDUFAF3, TIGD1,
SUMO2, CHKA, CWF19L1, MAP1LC3B2, VTI1B, BRD7, MIMS1, CIMAP3, ACSL4, TAF1D, RICTOR, SMG8, TIPRL, PRORP, IMMT, HOXC4, ARMH1, SETD5, ZFP36L2, S100A12, ZNF844, PFAS, DLST, NAA35, CTDNEP1,
RRAGC, CCL16, PDCD6IP, GLRX5, DCP2, THRAP3, DOCK6, FLII, MRPL54, PRKCA, TNFRSF8, TIPARP, ATP1B3, PFDN4, ITGAV, NPB, ASCC3, LCE2C, GNB1, ANKMY2, ESYT1, BARD1, CARM1, DAP, UGP2,
KLB, CDK3, FBLIM1, IL2RA, GOSR1, RPL15, C6orf89, MED7, PDZD4, FERMT2, SMARCA2, TRMT10C, MRPS31, PCYT2, PEX13, CIT, BAZ1B, VEZT, RAB11A, H1-2, UBIAD1, PI4KB, NDUFB1, IL6R, KRT8,
UXS1, CD3D, GRAMD2B, TACC3, CEP290, RPL7L1, ZBTB7B, PDCL2, MRPL30, RAD52, PARS2, RPSA, TEKT4, PSTK, FAM220A, COG6, ARHGEF5, CCDC39, ITGB5, ICE2, ZNF217, RNF40, SEPHS2, ADH5, CEP55,
LGALS9, PTBP1, LCE1B, REV3L, DOCK5, DIP2B, SMURF2, GALE, LAMTOR4, AP3S1, PDPR, SNRPD3, LEMD3, SLC7A5, SMG1, CUL2, DLGAP5, NFYA, EXOC8, COG2, CHD2, ADSS2, CLK2, SGO2, LENG1,
SSX5, PHF10, MRPL15, LAMTOR1, PCDHGB1, ZNF91, MICOS10, NSRP1, YPEL1, CNN2, CCND3, HSF1, COMMD3, WDR36, CLXN, DPPA3, DENND1C, TLK1, CWC25, TADA2A, TMX1, ATP5PO, TPM4, LYRM2, NAMPT,
NME2, DHODH, GCSH, CPAMD8, TMT1A, MRPL48, COA7, BET1, JMJD6, SLC20A1, RAB7A, ALDOC, WWTR1, SPIC, BTBD7, SINHCAF, UBE2H, CIP2A, DDRGK1, CYP2A13, GML, UQCR11, GMNN, CRX, TWNK,
YME1L1, UFC1, CEP131, RHOA, IL18, SMS, KDSR, PKN2, TMX2, EZH2, LRRC72, RTRAF, GTF2I, RANBP1, KMT5B, JTB, PSMF1, MRPL58, ZFX, ARL1, NRDC, LENG8, ZDHHC18, ZNF506, PDCL3,
WDR70, GPSM3, WDR59, ZNF273, SHLD1, VCL, POU2F1, UAP1, MIOS, IER3IP1, C1S, AZIN1, DLD, PARD3, VPS29, CMC2, RPS2, TMIGD1, SPAG5, TSFM, LCE1F, KLHL7, CBLL1, DIPK1A, H2AC25,
HBS1L, TPM2, RPL36A, VPS16, ABHD17A, TSC22D2, NSMCE2, KISS1, DNAJB6, TCERG1, KRTAP17-1, SDHB, RPL21, KCTD18, MITD1, ORMDL2, LYSMD1, PEF1, IQCB1, EEF1A1, TRNAU1AP, BIRC6, NONO, SCARF1, NACA2,
NDUFV1, MPRIP, CRYGD, IL6ST, IDH3A, CIMIP2A, NCOR1, ZNF593, HEATR6, PARL, CCDC63, RRN3, PIK3R4, SNRNP48, HIBCH, UVRAG, MRPL50, ANAPC13, KIF14, VPS26A, PPP3CB, TBC1D5, COP1, TTC19, FCGR1A,
LIAS, DLX3, FOXC1, GTSE1, CDS2, WARS2, RPL13A, PIGW, NPM1, TGFBR1, RPL35A, ZNF143, ZFP36L1, RPL6, EPHA10, MSI2, PRPF39, SETD1B, MACROH2A1, CCDC93, KGD4, UBE2V1, C1orf122, CHCHD3, STAG2,
PXN, TAFAZZIN, TUBB4B, RNF34, ZC3H13, EPC1, PTMS, SOCS3, RRAGA, SPNS1, SLC39A10, OLA1, UQCRQ, PALS1, DDX50, PTPN1, ICA1L, TSPYL5, TMEM167A, HDAC4, XRCC2, PAPPA, PDZK1, PLG, SEC62,
MAP2K4, RNF212B, COMMD6, ARL8B, FPGS, MAPKAP1, SPRR1B, HNRNPA3, CKS2, SLC4A7, GOT2, YEATS2, RGS13, CMC1, RPS10, KDM1A, ARPP19, LYPLA2, SOWAHC, C12orf56, NF1, UNC50, TAF4, INTS4, CYB5B,
FAM91A1, SAFB, PPP1CC, UFM1, YTHDF2, CLPB, AP1G1, NFE2L3, STXBP3, IMPDH2, CLCC1, RNASEK, BNIP3, IREB2
